Organism: Xenopus tropicalis
Source: Alliance of Genome Resources disease annotations
Evidence codes: IEA electronic annotation

Associated genes (3):
- cnr1 (cannabinoid receptor 1 (brain)): implicated via orthology, IEA based on Cnr1 (Rno)
- depdc5 (DEP domain containing 5): implicated via orthology, IEA based on depdc5 (Dre)
- mmp9.2 (matrix metallopeptidase 9 gene 2): marker via orthology, IEA based on Mmp9 (Rno)

Further genes annotated to more specific terms (89):
actb add1 adk agt ak2 aqp4 avp cabp1 cacna1a casp2 cdc42 chrna2 chrna4 chrnb2 cpa6 crh crh.2 crhbp cxcr4 cyfip1 dbn1 dcx dlg4 dtnbp1 fos
foxo3 fyn gal.2 gdnf glud1 grik5 grin2b grm1 hcn1 hdac2 homer1 homer2 kcna1 kcnab1 kcnn4 kcnt1 lgi1 LOC100487834 LOC100490728 map2 mapt mbp mhc1-uaa mhc1-uba1.2 mhc1-uba12
mhc1-uba13 mhc1-uba13.3 mhc1-uba13.4 mhc1-uba16 mhc1-uba16.2 mhc1-uba16.3 mhc1-uba2.2 mhc1-uba4 mhc1-uba5 mhc1-uba6 mhc1-uba7.6 mhc1-uca mhc1-uda mtor napa nos1 nprl2 nprl3 npy npy2r nsf ntrk2 pdyn prickle1 ptprz1
rasgrf1 reln rgma scn1a scn2a scn3a shh slc32a1 slc6a1 tbc1d24 tbc1d24.2 vdac2 ywhaq ywhaz

Disease: focal epilepsy
An epilepsy that is characterized by seizures that are preceded by an isolated disturbance of a cerebral function and arise from an epileptic focus, a small portion of the brain that serves as the irritant driving the epileptic response.
Identifier: DOID:2234
Synonyms: abdominal epilepsy; amygdalo-hippocampal epilepsies; Amygdalo-Hippocampal Epilepsy; benign occipital epilepsies; Benign Occipital Epilepsy; Childhood Benign Focal Epilepsy
Parent terms: is a epilepsy
Child terms with annotated genes: familial focal epilepsy with variable foci (6); temporal lobe epilepsy (79); benign epilepsy with centrotemporal spikes (2); frontal lobe epilepsy (4)
